purine-rich negative regulatory element binding
Homo sapiens, Harmonizome dataset GO Molecular Function Annotations

Interacting selectively and non-covalently with a 30-bp purine-rich negative regulatory element; the best characterized such element is found in the first intronic region of the rat cardiac alpha-myosin heavy chain gene, and contains two palindromic high-affinity Ets-binding sites (CTTCCCTGGAAG). The presence of this element restricts expression of the gene containing it to cardiac myocytes. (Gene Ontology, GO_0032422)

Link: http://amigo.geneontology.org/amigo/term/GO:0032422
Set type: molecular function
Association: gene-molecular function associations from curated gene annotations
Measurement: association by literature curation

Genes (2):
ELK3, PURA
